Organism: Homo sapiens
Source: Gene Ontology annotations
Aspect: biological process
Evidence codes: TAS traceable author statement

Genes annotated directly (1):
- SLC3A1 (solute carrier family 3 member 1): involved in, TAS PMID:8054986

Further genes annotated to more specific terms (22):
CLN3, SLC15A4, SLC22A2, SLC25A15, SLC25A2, SLC25A29, SLC38A3, SLC38A4, SLC38A9, SLC3A2, SLC47A1, SLC66A1, SLC66A1LP, SLC7A1, SLC7A2, SLC7A3, SLC7A4, SLC7A5, SLC7A6, SLC7A7, SLC7A9, TMEM44

GO term: basic amino acid transport
The directed movement of basic amino acids, amino acids with a pH above 7, into, out of or within a cell, or between cells, by means of some agent such as a transporter or pore.
Identifier: GO:0015802
Parent terms: is a amino acid transport
Child terms with annotated genes: histidine transport (2); lysine transport (2); L-histidine transport (4); basic amino acid transmembrane transport (20)
